Organism: Caenorhabditis elegans
Source: WormBase phenotype annotations

Genes whose perturbation gives this phenotype (62):
- 21ur-15611 (ncRNA): (allele) WBPaper00035194
- 21ur-4908 (ncRNA): (allele) WBPaper00060924
- 21ur-8730 (ncRNA): (allele) WBPaper00060924
- 21ur-8828 (ncRNA): (allele) WBPaper00035194
- abts-1 (Anion exchange protein): (RNAi) WBPaper00036228
- acr-2 (Acetylcholine receptor subunit beta-type acr-2): (allele) WBPaper00035548
- acy-1 (adenylate cyclase): (allele) WBPaper00060924
- age-1 (Phosphatidylinositol 3-kinase age-1): (allele) WBPaper00060924
- atrn-1 (CUB domain-containing protein): (allele) WBPaper00031872
- bar-1 (Beta-catenin/armadillo-related protein 1): (allele) WBPaper00031872
- C11E4.15 (ncRNA): (allele) WBPaper00031872
- cav-1 (Caveolin;Caveolin-1): (allele) WBPaper00030844
- ced-6 (Cell death protein 6): (allele) WBPaper00031872
- dbl-1 (Protein dbl-1): (allele) WBPaper00031872
- del-8 (DEgenerin Like): (allele) WBPaper00031872
- dpy-5 (Cuticle collagen dpy-5): (allele) WBPaper00061220
- dpy-7 (Cuticle collagen dpy-7): (allele) WBPaper00061220
- dpy-8 (Nematode cuticle collagen N-terminal domain-containing protein): (allele) WBPaper00061220
- dpy-9 (Nematode cuticle collagen N-terminal domain-containing protein): (allele) WBPaper00061220
- eat-16 (RGS domain-containing protein;Regulator of G-protein signaling 7): (allele) WBPaper00031872
- eat-6 (Sodium/potassium-transporting ATPase subunit alpha): (allele) WBPaper00031996
- egl-4 (cGMP-dependent protein kinase;cGMP-dependent protein kinase egl-4): (allele) WBPaper00004310
- egl-8 (1-phosphatidylinositol 4,5-bisphosphate phosphodiesterase;1-phosphatidylinositol 4,5-bisphosphate phosphodiesterase beta egl-8;Phosphoinositide phospholipase C): (allele) WBPaper00031535
- emb-27 (Cell division cycle protein 16 homolog): (allele) WBPaper00031872
- F02E8.9 (ncRNA): (allele) WBPaper00031872
- F53F10.9: (allele) WBPaper00038528
- gar-2 (G-protein coupled receptors family 1 profile domain-containing protein;Muscarinic acetylcholine receptor gar-2): (allele) WBPaper00031872
- glf-1 (Amine oxidase domain-containing protein): (allele) WBPaper00035194
- goa-1 (Guanine nucleotide-binding protein G(o) subunit alpha): (allele) WBPaper00031872
- gsa-1 (Guanine nucleotide-binding protein G(s) subunit alpha): (allele) WBPaper00038528
- lir-1 (BED-type domain-containing protein;LIn-26 Related): (RNAi) WBPaper00061724
- mgl-1 (G-protein coupled receptors family 3 profile domain-containing protein;putative metabotropic glutamate receptor mgl-1): (allele) WBPaper00060924
- mgl-2 (G-protein coupled receptors family 3 profile domain-containing protein): (allele) WBPaper00060924
- mgl-3 (G-protein coupled receptors family 3 profile domain-containing protein): (allele) WBPaper00060924
- mir-4932 (ncRNA): (allele) WBPaper00049807
- ncr-1 (NPC intracellular cholesterol transporter 1 homolog 1): (allele) WBPaper00031872
- nfu-1 (NFU1 iron-sulfur cluster scaffold homolog, mitochondrial): (allele) WBPaper00064917
- nmr-1 (LITAF domain-containing protein): (allele) WBPaper00060924
- npr-1 (Neuropeptide receptor npr-1): (allele) WBPaper00031872
- nsy-1 (Mitogen-activated protein kinase kinase kinase nsy-1;mitogen-activated protein kinase kinase kinase): (allele) WBPaper00031872
- ocrl-1 (Rho-GAP domain-containing protein): (allele) WBPaper00031872
- pdtf-1 (Permeability-Determining Transcription Factor): (RNAi) WBPaper00061724
- rab-6.2 (Ras-related protein rab-6.2): (allele) WBPaper00056075
- rpm-1 (E3 ubiquitin-protein ligase rpm-1): (allele) WBPaper00031872
- sek-1 (Dual specificity mitogen-activated protein kinase kinase sek-1): (allele) WBPaper00031872
- sma-3 (Dwarfin sma-3): (allele) WBPaper00031872
- sma-4 (Dwarfin sma-4;MH2 domain-containing protein): (allele) WBPaper00031872
- sma-6 (Serine/threonine-protein kinase receptor sma-6): (allele) WBPaper00034730
- smn-1 (Tudor domain-containing protein): (allele) WBPaper00049807
- snf-10 (Transporter): (allele) WBPaper00031872
- T13F2.16: (allele) WBPaper00030844
- T14B4.19 (Tantalus domain-containing protein): (allele) WBPaper00061220
- tom-1 (Lethal giant larvae homologue 2 domain-containing protein;V-SNARE coiled-coil homology domain-containing protein): (allele) WBPaper00031872
- unc-108 (Ras-related protein Rab-2): (allele) WBPaper00038528
- unc-11 (Phosphatidylinositol-binding clathrin assembly protein unc-11): (allele) WB:WBVar00142932
- unc-25 (Glutamate decarboxylase;Glutamate decarboxylase 1): (allele) WBPaper00031872
- unc-3 (Transcription factor unc-3): (allele) WBPaper00004310
- unc-31 (Calcium-dependent secretion activator): (allele) WBPaper00004310
- unc-47 (Vesicular GABA transporter): (allele) WBPaper00031872
- unc-53 (Adapter protein unc-53;Calponin-homology (CH) domain-containing protein): (allele) WBPaper00031872
- unc-73 (CRAL-TRIO domain-containing protein;DH domain-containing protein;Rho guanine nucleotide exchange factor 26;Triple functional domain protein): (allele) WBPaper00038528
- wdr-23 (DDB1- and CUL4-associated factor 11 homolog): (allele) WBPaper00042215

Phenotype: levamisole hypersensitive
Animals respond to levamisole at a lower concentration or a shorter exposure compared to control animals. Levamisole is a cholinergic agonist.
Identifier: WBPhenotype:0000420
Parent terms: is a levamisole response variant; is a cholinergic agonist hypersensitive; is a chemical hypersensitive
